GO term: perikaryon
Species: Rattus norvegicus
Database: Gene Ontology annotations
Description: The portion of the cell soma (neuronal cell body) that excludes the nucleus.
Identifier: GO:0043204
Parent terms: is a cellular anatomical structure; part of neuronal cell body
Aspect: cellular component
Evidence codes: EXP inferred from experiment; IBA biological aspect of ancestor; IDA direct assay; IEA electronic annotation; ISO sequence orthology; ISS sequence or structural similarity

Genes annotated directly (162):
- Adcyap1: is active in, IBA
- Aif1: located in, IDA PMID:19249294
- Anxa5: located in, IDA PMID:8931014
- App: located in, EXP PMID:10341243; IEA; ISO
- Arpc2 (actin related protein 2/3 complex, subunit 2): located in, IDA PMID:18509026
- Asl: located in, IDA PMID:17900569
- Ass1 (argininosuccinate synthase 1): located in, IDA PMID:17900569
- Atp7a (ATPase copper transporting alpha): located in, IDA PMID:20836889
- Bdnf: located in, IDA PMID:16626872
- Bglap: located in, IDA PMID:22552891
- Brd1: located in, IDA PMID:16924267
- Cacna1a (calcium voltage-gated channel subunit alpha1 A): located in, IDA PMID:16736476
- Cacna1c: located in, EXP PMID:15140941; IEA
- Cacna1d: located in, IDA PMID:19136044
- Cacna1e: located in, IDA PMID:16736476
- Cacna1f: located in, IDA PMID:16736476
- Cacna1h: located in, IDA PMID:16736476
- Camk2b: located in, IDA PMID:7820660
- Cck: located in, IDA PMID:12763251
- Ccl2: located in, IDA PMID:16025454
- Ccr2: located in, IDA PMID:16196033
- Chrna10: located in, IDA PMID:12401316
- Ckap5: is active in, ISO
- Ckmt1: located in, IDA PMID:8847407
- Clcn2: located in, IDA PMID:12967985
- Clu: located in, IDA PMID:10800205
- Cnga2: located in, IDA PMID:12021210
- Cnga3: located in, IDA PMID:12021210
- Cnga4: located in, IDA PMID:12021210
- Cntnap3: is active in, IEA; ISO
- Cpe: located in, IDA PMID:17543468; IDA PMID:19166515
- Cplx1: located in, EXP PMID:7553862; IEA; ISO
- Cplx2: located in, EXP PMID:9753100; IEA
- Crh (corticotropin releasing hormone): located in, IDA PMID:16457789
- Crhbp: located in, IDA PMID:10524337
- Crhr2: located in, IDA PMID:21453754
- Cryab: located in, IDA PMID:22617993
- Csf1r: located in, IDA PMID:8304053
- Ctnnd2: located in, EXP PMID:17009320; EXP PMID:20623542; ISS; IEA; 1 more
- Ctsl: located in, IDA PMID:16176344
- Cyp11a1: located in, IDA PMID:16632873
- Dhx36: located in, IDA PMID:23651854; IEA
- Dlg2: located in, EXP PMID:11095503; IEA
- Drd2: located in, IDA PMID:12965226
- Drd4: located in, IDA PMID:11902112
- Drp2: located in, EXP PMID:11083927; IEA
- Efna2: located in, IDA PMID:12234653
- Elavl4: located in, EXP PMID:12957493; EXP PMID:25692578; IEA; ISO
- Endog: located in, IDA PMID:16689664
- Epha4: located in, IDA PMID:19086003
- Ercc8: located in, IDA PMID:22900489
- Esr1: located in, IDA PMID:16122717
- Esr2: located in, IDA PMID:16122717
- Fmr1: located in, IDA PMID:12112448; IDA PMID:14613971; EXP PMID:15028757; EXP PMID:15564573; 6 more
- Fus: located in, IDA PMID:15843054
- Fyn: located in, EXP PMID:10366594; IEA
- Fzd5: located in, EXP PMID:20530549; IEA
- Gabbr1: located in, EXP PMID:14718537; IEA
- Gabbr2: located in, EXP PMID:14718537; IEA
- Gap43: located in, EXP PMID:10982410; EXP PMID:12957493; IEA
- Ghrh: is active in, IBA | located in, IDA PMID:6423368
- Gjc2: located in, IDA PMID:15293232
- Glra3: located in, EXP PMID:19723286; IEA; ISO
- Glrb: located in, EXP PMID:22592841; IEA
- Glul: located in, IDA PMID:1363168; IDA PMID:31966
- Gnrh1: located in, IDA PMID:11842221
- Got2: located in, IDA PMID:7838383
- Gria2: located in, IDA PMID:15844209
- Gria3: located in, IDA PMID:15844209
- Grik2: located in, IDA PMID:15844209
- Grik3: located in, IDA PMID:15844209
- Grik4: located in, IDA PMID:15844209
- Grik5: located in, IDA PMID:15844209
- Grip1: located in, EXP PMID:10436050; IEA
- Hnrnpa2b1: located in, IDA PMID:14991837
- Hpca: located in, IDA PMID:8233019
- Hspa8: located in, IDA PMID:11230095
- Hspb1: located in, IDA PMID:22617993
- Htr5a (5-hydroxytryptamine receptor 5A): located in, IDA PMID:15282708
- Ifng: located in, IDA PMID:9396771
- Itga1: located in, IDA PMID:14991844
- Itga8: located in, IDA PMID:8797161
- Kcna1: located in, EXP PMID:12177193; ISS; IEA; ISO
- Kcna2: located in, EXP PMID:23318870; ISS; IEA; ISO
- Kcnab1: located in, IDA PMID:8756417
- Kcnb1: located in, EXP PMID:10024359; EXP PMID:10618149; EXP PMID:10719893; IDA PMID:12954870; 23 more
- Kcnb2: located in, EXP PMID:10719893; EXP PMID:20202934; IEA
- Kcnc2: located in, IDA PMID:10482766; ISS; IEA; ISO
- Kcnd2 (potassium voltage-gated channel subfamily D member 2): located in, EXP PMID:10676964; EXP PMID:15736227; EXP PMID:16207878; EXP PMID:18371079; 4 more
- Kcne3: located in, ISS; IEA
- Kcnh1: located in, EXP PMID:24495567; IEA
- Kcnk1: located in, EXP PMID:18838117; EXP PMID:19571146; IEA; ISO
- Kif5a: located in, EXP PMID:7514426; IDA PMID:9349526; IEA
- Klhl24: located in, EXP PMID:17254796; IEA
- Kng2: located in, IDA PMID:1611479
- Lrrk2: located in, IDA PMID:17114044; IEA; ISO
- Luzp1: located in, EXP PMID:8812416; IEA
- Lypd6: located in, EXP PMID:34631692; IEA
- Map1b: located in, IDA PMID:14964776
- Map2k1: located in, IDA PMID:10465442; IDA PMID:9714150
- Map2k4: located in, IDA PMID:9714150
- Mapk1: located in, IDA PMID:9714150
- Mapk10: located in, IDA PMID:10950813; IEA
- Mapk8: located in, IDA PMID:9714150; IEA
- Mapk9: located in, IDA PMID:10950813; IEA
- Myo1d: located in, EXP PMID:8034741; IEA
- Naip6: located in, IDA PMID:9183692
- Napa (NSF attachment protein alpha): located in, IDA PMID:11718992
- Ncdn: located in, IDA PMID:23687301
- Nefh: located in, IDA PMID:8544917
- Nefm: located in, IDA PMID:8544917; ISO
- Nell2 (neural EGFL like 2): located in, IDA PMID:10548494
- Ngb: located in, IDA PMID:18509243
- Ngfr: located in, EXP PMID:22155786; IDA PMID:9767155; IEA; ISO
- Npff: located in, IDA PMID:1924889
- Npy: located in, IDA PMID:21344400
- Nsmf: located in, IDA PMID:21364755
- Ntrk2: located in, IDA PMID:16626872
- Ntsr1: located in, IDA PMID:10818259; IDA PMID:11095496
- Ntsr2: located in, IDA PMID:16564027
- Oprk1: located in, IDA PMID:17120286
- Oprm1: located in, IDA PMID:17194545; ISS; IEA
- Pam: located in, IDA PMID:8910496
- Pcmt1: located in, IDA PMID:7783974
- Pcsk1: located in, IDA PMID:17543468
- Pcsk2 (proprotein convertase subtilisin/kexin type 2): located in, IDA PMID:17543468
- Pcsk5: located in, IDA PMID:10408612
- Pde10a: located in, IDA PMID:19445908
- Pde11a: located in, IDA PMID:19445908
- Pde9a: located in, IDA PMID:19445908
- Pdpk1: located in, IDA PMID:18971483
- Penk (proenkephalin): located in, IDA PMID:23912034; ISO
- Pgr: located in, IDA PMID:18720413
- Pi4k2a: located in, IDA PMID:12646710; ISS; IEA; ISO
- Pnmt (phenylethanolamine-N-methyltransferase): located in, IDA PMID:20434498
- Ppp1ca: located in, IDA PMID:7724573
- Ppp5c: located in, IDA PMID:16899232
- Prph: located in, EXP PMID:17569669; EXP PMID:2126481; EXP PMID:2585054; IEA; 1 more
- Ptpn5: located in, IDA PMID:10101226
- Ptprn: located in, EXP PMID:8641276; IEA
- Reln: located in, IDA PMID:11923015
- Resp18: located in, IDA PMID:9283614
- Rgs7bp: located in, IDA PMID:18248908
- Rgs8: located in, EXP PMID:12880183; IEA
- Rogdi (rogdi atypical leucine zipper): located in, EXP PMID:29150638; IEA
- Rtn4r: located in, EXP PMID:15673660; IEA
- Rtn4rl1: located in, EXP PMID:12694398; EXP PMID:15673660; IEA
- Rtn4rl2: located in, EXP PMID:12694398; IDA PMID:15673660; IEA
- Rufy3: located in, IDA PMID:17439943; IEA; ISO
- Shtn1: located in, EXP PMID:17030985; EXP PMID:20664640; ISS; IEA; 1 more
- Sirt2: located in, IDA PMID:17344398; ISS; IEA; ISO
- Slc12a5: located in, IDA PMID:12967985
- Slc17a8: located in, IDA PMID:17435391
- Slc1a1: located in, IDA (part of pyramidal neuron) PMID:9542890
- Slc2a3 (solute carrier family 2 member 3): located in, EXP PMID:24995978; IEA
- Slc5a7: is active in, IBA | located in, IDA PMID:11904763
- Slc8a2: located in, EXP PMID:16914199; IEA
- Slc8a3: located in, EXP PMID:16914199; IEA
- Syt11: located in, EXP PMID:26589353; ISS; IEA; ISO
- Th: is active in, IBA | located in, IDA PMID:20434498; IEA; ISO
- Trpm2: located in, EXP PMID:16651700; IEA
- Ucn: located in, IDA PMID:10553117

Genes annotated directly: located in, IEA; ISO (23):
Amigo1, Astn2, Atoh7, Cpne5, Cpne6, Eno2, Epm2a, Fchsd1, G3bp1, Gigyf2, Kcnc3, Kndc1, Nav2, Neurl1, Neurog1, Sorcs2, Syap1, Synpo, Tmem100, Tmem266, Tmprss11c, Top1, Wdfy3

Genes annotated directly: located in, ISO (19):
Adam11, Astn1, Btd, Dip2b, Dmwd, Flna, Gal, Glra4, Lrit3, Mgat5, Nos1, Nucb2, Rbfox3, Rcvrn, Septin14, Slc18a3, Tiam2, Ttll7, Zpr1

Genes annotated directly: located in, IEA (6):
Cdk5 Mcam Cnr2 Ddn Ldc1 Tbc1d24

Genes annotated directly: located in, ISS; IEA; ISO (22):
Septin4, Ptprs, Dbnl, Olfm1, Azin2, Hdac6, Glra1, Opn4, C9orf72, Cib1, Rnf112, Sema4f, Scn1b, Cdk5r1, Nppa, Pals1, Rack1, Serpini1, Crmp1, Ubxn2a, Slc4a10, Smn1
